# DNA replication

Organism: Drosophila melanogaster
Source: Gene Ontology annotations
Aspect: biological process
Evidence codes: IBA biological aspect of ancestor; IDA direct assay; IEA electronic annotation; IEP expression pattern; IGI genetic interaction; IMP mutant phenotype; IPI physical interaction; ISS sequence or structural similarity; NAS non-traceable author statement; TAS traceable author statement

The cellular metabolic process in which a cell duplicates one or more molecules of DNA. DNA replication begins when specific sequences, known as origins of replication, are recognized and bound by the origin recognition complex, and ends when the original DNA molecule has been completely duplicated and the copies topologically separated. The unit of replication usually corresponds to the genome of the cell, an organelle, or a virus. The template for replication can either be an existing DNA molecule or RNA.

Genes annotated directly (29):
- Cdc45 (Cell division cycle 45): involved in, IPI with dpa PMID:11024168; IPI with Mcm5 PMID:11024168; IDA PMID:31484077
- dpa (disc proliferation abnormal): involved in, IMP PMID:11290306; TAS PMID:14616073; IDA PMID:31484077; IEA
- dup (double parked): involved in, IMP PMID:10898791; TAS PMID:14616073
- Fen1 (Flap endonuclease 1): involved in, IBA
- fs(1)Ya (female sterile (1) Young arrest): involved in, IGI with gnu PMID:9133429
- Gnf1 (Germ line transcription factor 1): involved in, NAS PMID:9647634; IEA
- Mcm10 (Minichromosome maintenance 10): involved in, IMP PMID:12808023; IEA
- Mcm2 (Minichromosome maintenance 2): involved in, TAS PMID:14616073; IDA PMID:31484077; IEA
- Mcm3 (Minichromosome maintenance 3): involved in, IDA PMID:31484077; IEA
- Mcm5 (Minichromosome maintenance 5): involved in, IDA PMID:31484077; IEA
- Mcm6 (Minichromosome maintenance 6): involved in, IMP PMID:11854416; IDA PMID:31484077; IEA
- Mcm7 (Minichromosome maintenance 7): involved in, IDA PMID:31484077; IEA
- Orc2 (Origin recognition complex subunit 2): involved in, IMP PMID:11137005; IMP PMID:11290306; IMP PMID:12808023; IEA
- Orc3 (Origin recognition complex subunit 3): involved in, NAS PMID:11715043; IEA
- Orc5 (Origin recognition complex subunit 5): involved in, IMP PMID:11290306; IEA
- Orc6 (Origin recognition complex subunit 6): involved in, IMP PMID:19541634; IEA
- PCNA (Proliferating cell nuclear antigen): involved in, IMP PMID:11290306; TAS PMID:14616073
- pita (pita): involved in, IMP PMID:16369566
- Prim2 (DNA primase subunit 2): involved in, IMP PMID:11102374
- Psf1 (Partner of Sld Five 1): involved in, NAS PMID:21378962; IDA PMID:31484077; IEA
- Psf2 (Partner of Sld Five 2): involved in, NAS PMID:21378962; IDA PMID:31484077; IEA
- Psf3 (Partner of Sld Five 3): involved in, NAS PMID:21378962; IDA PMID:31484077; IEA
- RecQ4 (RecQ4 helicase): involved in, IMP PMID:18755177; IMP PMID:19572017; IEA; ISS; 1 more
- RecQ5 (RecQ5 helicase): involved in, IBA
- RfC4 (Replication factor C subunit 4): involved in, IMP PMID:11438670; TAS PMID:8999859; IEA
- RPA1 (Replication protein A1): involved in, IEA; ISS; IBA
- Sld5 (Sld5): involved in, NAS PMID:21378962; IDA PMID:31484077
- SuUR (Suppressor of Under-Replication): involved in, IEP PMID:11901119
- Top1 (Topoisomerase 1): involved in, IBA

Genes annotated directly: involved in, IEA (16):
- CG8142 (uncharacterized protein)
- mtDNA-helicase (mitochondrial DNA helicase)
- mus312 (mutagen-sensitive 312)
- NfI (Nuclear factor I)
- Orc4 (Origin recognition complex subunit 4)
- PolA1 (DNA polymerase alpha subunit 1)
- PolA2 (DNA polymerase alpha subunit 2)
- PolD2 (DNA polymerase delta subunit 2)
- PolE1 (DNA polymerase epsilon subunit 1)
- PolE2 (DNA polymerase epsilon subunit 2)
- PolG1 (DNA polymerase gamma subunit 1)
- PolQ (DNA polymerase theta)
- rec (recombination-defective)
- RfC3 (Replication factor C subunit 3)
- RfC38 (Replication factor C 38kD subunit)
- Rtel1 (Regulator of telomere elongation helicase 1)

Genes annotated directly: involved in, IEA; IBA (4):
- RPA2 (Replication protein A2)
- Blm (Bloom syndrome helicase)
- mtSSB (mitochondrial single stranded DNA-binding protein)
- RPA3 (Replication protein A3)

Complexes and other annotated entities (2):
- CMG helicase complex: involved in, IDA PMID:31484077
- GINS complex: involved in, NAS PMID:21378962

Further genes annotated to more specific terms (65):
ADD1, ago, ben, BOD1, Br140, Btk, Caf1-180, Cdc6, CG10336, CG13690, CG14803, CG14805, CG3430, CG3473, CG7457, Chrac-14, Chrac-16, Ctf4, dap, Dna2, DNAlig1, DNAlig3, DNAlig4, Dref, E2f1,
E2f2, Eaf6, elg1, enok, fkh, Gen, hd, Ing5, Marcal1, mei-218, mh, mus101, mus81, Myc, Noc3, nopo, Orc1, PCNA2, PolD1, PolD3, POLDIP2, PolE4, PolG2, PolH, PolI,
PolrMT, PolZ1, PolZ2, Prim1, Rbf, Rev1, Rif1, rnh1, SkpA, spel1, spn-A, tim, timeout, Top3alpha, Uev1A

Identifier: GO:0006260
Parent terms: is a DNA metabolic process
Child terms with annotated genes: DNA-templated DNA replication (91); DNA damage tolerance (16); DNA replication, removal of RNA primer (2); DNA synthesis involved in DNA replication (15)
